CEFUROXIME
Homo sapiens, Probes & Drugs

Targets (20):
- CTDSP1 (CTD small phosphatase 1): biochemical pActivity 5.68
- DACA: inhibitor; drug target
- DACB: inhibitor; drug target
- DACC: inhibitor; drug target
- FTSI: inhibitor; drug target
- GPX1 (glutathione peroxidase 1): biochemical pActivity 4.42
- GSR (glutathione-disulfide reductase): biochemical pActivity 4.86
- HSD17B10 (hydroxysteroid 17-beta dehydrogenase 10): biochemical pActivity 4.7
- MAPT (microtubule associated protein tau): biochemical pActivity 4.85
- MGST1 (microsomal glutathione S-transferase 1): biochemical pActivity 4.37
- MRCA: inhibitor; drug target
- MRCB: inhibitor; drug target
- MRDA: inhibitor; drug target
- NR1I2 (nuclear receptor subfamily 1 group I member 2): biochemical pActivity 5.05
- PBPA: inhibitor
- PGR (progesterone receptor): biochemical pActivity 5.41
- PKM (pyruvate kinase M1/2): biochemical pActivity 5.15
- POLB (DNA polymerase beta): biochemical pActivity 4.65
- TDP1 (tyrosyl-DNA phosphodiesterase 1): biochemical pActivity 4.55
- TGR: biochemical pActivity 4.35
